# uroporphyrinogen decarboxylase activity

Organism: Danio rerio
Source: Gene Ontology annotations
Aspect: molecular function
Evidence codes: IBA biological aspect of ancestor; IDA direct assay; IEA electronic annotation; ISS sequence or structural similarity

Catalysis of the reaction: uroporphyrinogen-III = coproporphyrinogen + 4 CO2.

Genes annotated directly (1):
- urod (uroporphyrinogen decarboxylase): enables, IDA PMID:9806541; IEA; ISS; IBA

Identifier: GO:0004853
Parent terms: is a carboxy-lyase activity
